Organism: Gallus gallus
Source: Gene Ontology annotations
Aspect: cellular component
Evidence codes: IBA biological aspect of ancestor; IEA electronic annotation

Genes annotated directly (1):
- MTCL1 (microtubule crosslinking factor 1): is active in, IBA

Genes annotated directly: located in, IEA (12):
CDH2 TSTD1 CLDN5 CRB2 KRT24 FZD6 MPDZ A0A1D5PJT2 PALM CTNNB1 LOC427973 LOC414835

GO term: apicolateral plasma membrane
The apical end of the lateral plasma membrane of epithelial cells.
Identifier: GO:0016327
Synonyms: apical lateral plasma membrane
Parent terms: is a plasma membrane region
